Cell type: Endothelial cell, Lymphatic vessel
Species: Mus musculus
Database: CellMarker 2.0
Cell Ontology: CL:0000115
Papers: Building and Regenerating the Lung Cell by Cell. Physiological reviews 2019 (PMID 30427276) | KLF4 (Kruppel-Like Factor 4)-Dependent Perivascular Plasticity Contributes to Adipose Tissue inflammation. Arteriosclerosis, thrombosis, and vascular biology 2020 (PMID 33054397) | Single-Cell Transcriptome Analysis Reveals Embryonic Endothelial Heterogeneity at Spatiotemporal Level and Multifunctions of MicroRNA-126 in Mice. Arteriosclerosis, thrombosis, and vascular biology 2022 (PMID 35021856)
Tissue: Lymphatic vessel
Condition: normal

Marker genes (4):
- Pdpn (podoplanin): review (PMID 30427276)
- Ccl21a (C-C motif chemokine ligand 21 (serine)): experiment (PMID 35021856)
- Prox1 (prospero homeobox 1): experiment (PMID 35021856); review (PMID 30427276)
- Lyve1 (lymphatic vessel endothelial hyaluronan receptor 1): experiment (PMID 33054397)
